Organism: Gallus gallus
Source: miEAA, miRBase Seed family mature

microRNAs (1):
gga-miR-218-5p

microRNA set: UGUGCUU
